Organism: Rattus norvegicus
Source: Alliance of Genome Resources disease annotations
Evidence codes: IDA direct assay; IEA electronic annotation; IEP expression pattern

Associated genes (58):
- RT1-B (RT1 class II, locus B): implicated via orthology, IEA based on HLA-DQB1 (Hsa)
- Tnfsf14 (TNF superfamily member 14): implicated via orthology, IEA based on Tnfsf14 (Mmu)
- Tnfrsf1a (TNF receptor superfamily member 1A): marker via orthology, IEA based on TNFRSF1A (Hsa)
- Was (WASP actin nucleation promoting factor): implicated via orthology, IEA based on Was (Mmu)
- Add1 (adducin 1): implicated via orthology, IEA based on ADD1 (Hsa)
- Chga (chromogranin A): implicated via orthology, IEA based on CHGA (Hsa)
- Timd2 (T-cell immunoglobulin and mucin domain containing 2): marker via orthology, IEA based on HAVCR1 (Hsa)
- Shh (sonic hedgehog signaling molecule): marker via orthology, IEA based on SHH (Hsa)
- C3 (complement C3): marker via orthology, IEA based on C3 (Hsa)
- Ace (angiotensin I converting enzyme): implicated via orthology, IEA based on ACE (Hsa)
- Otub1l1 (OTU deubiquitinase, ubiquitin aldehyde binding 1 like 1): marker via orthology, IEA based on OTUB1 (Hsa)
- Havcr1 (hepatitis A virus cellular receptor 1): marker via orthology, IEA based on HAVCR1 (Hsa)
- Itgb1 (integrin subunit beta 1): marker via orthology, IEA based on ITGB1 (Hsa)
- Add2 (adducin 2): implicated via orthology, IEA based on ADD2 (Hsa)
- Igf1r (insulin-like growth factor 1 receptor): implicated via orthology, IEA based on IGF1R (Hsa)
- Serpinb7 (serpin family B member 7): implicated via orthology, IEA based on SERPINB7 (Hsa)
- Fabp1 (fatty acid binding protein 1): marker via orthology, IEA based on FABP1 (Hsa)
- Pla2g7 (phospholipase A2 group VII): implicated via orthology, IEA based on PLA2G7 (Hsa)
- Cxcr2 (C-X-C motif chemokine receptor 2): implicated via orthology, IEA based on CXCR2 (Hsa)
- Spry2 (sprouty RTK signaling antagonist 2): implicated via orthology, IEA based on SPRY2 (Hsa)
- Ccl2 (C-C motif chemokine ligand 2): marker, IEP PMID:18433541
- Fcar (Fc alpha receptor): implicated via orthology, IEA based on FCAR (Hsa)
- Acsm3 (acyl-CoA synthetase medium-chain family member 3): implicated via orthology, IEA based on ACSM3 (Hsa)
- Ptgs1 (prostaglandin-endoperoxide synthase 1): implicated via orthology, IEA based on PTGS1 (Hsa)
- Agtr1b (angiotensin II receptor, type 1b): marker via orthology, IEA based on AGTR1 (Hsa)
- Il18 (interleukin 18): marker via orthology, IEA based on IL18 (Hsa)
- Agtr2 (angiotensin II receptor, type 2): marker via orthology, IEA based on AGTR2 (Hsa) | implicated via orthology, IEA based on AGTR2 (Hsa)
- Il1rn (interleukin 1 receptor antagonist): implicated via orthology, IEA based on IL1RN (Hsa)
- Cfb (complement factor B): implicated via orthology, IEA based on CFB (Hsa) | marker via orthology, IEA based on CFB (Hsa)
- Ngf (nerve growth factor): implicated via orthology, IEA based on NGF (Hsa)
- Mir20a (microRNA 20a): marker via orthology, IEA based on MIR20A (Hsa)
- Fcgr3a (Fc gamma receptor 3A): implicated via orthology, IEA based on FCGR3A (Hsa)
- Tnfsf13b (TNF superfamily member 13b): implicated via orthology, IEA based on Tnfsf13b (Mmu)
- Tlr1 (toll-like receptor 1): implicated via orthology, IEA based on TLR1 (Hsa)
- Scgb1a1 (secretoglobin family 1A member 1): implicated via orthology, IEA based on SCGB1A1 (Hsa); IEA based on Scgb1a1 (Mmu)
- Otub1 (OTU deubiquitinase, ubiquitin aldehyde binding 1): marker via orthology, IEA based on OTUB1 (Hsa)
- Sell (selectin L): marker via orthology, IEA based on SELL (Hsa)
- Fn1 (fibronectin 1): marker via orthology, IEA based on FN1 (Hsa)
- Agtr1a (angiotensin II receptor, type 1a): marker via orthology, IEA based on AGTR1 (Hsa)
- RT1-Bb (RT1 class II, locus Bb): implicated via orthology, IEA based on HLA-DQB1 (Hsa)
- Fas (Fas cell surface death receptor): implicated, IDA PMID:29844269
- Pde5a (phosphodiesterase 5A): implicated via orthology, IEA based on PDE5A (Hsa)
- Havcr1l1 (hepatitis A virus cellular receptor 1 like 1): marker via orthology, IEA based on HAVCR1 (Hsa)
- Cd14 (CD14 molecule): implicated via orthology, IEA based on CD14 (Hsa)
- Havcr1l2 (hepatitis A virus cellular receptor 1 like 2): marker via orthology, IEA based on HAVCR1 (Hsa)
- Muc20 (mucin 20, cell surface associated): implicated via orthology, IEA based on MUC20 (Hsa)
- Tnfrsf1b (TNF receptor superfamily member 1B): marker via orthology, IEA based on TNFRSF1B (Hsa)
- Stat4 (signal transducer and activator of transcription 4): implicated via orthology, IEA based on STAT4 (Hsa)
- Il1b (interleukin 1 beta): implicated via orthology, IEA based on IL1B (Hsa)
- Ccl20 (C-C motif chemokine ligand 20): marker via orthology, IEA based on CCL20 (Hsa)
- Mtr (5-methyltetrahydrofolate-homocysteine methyltransferase): implicated via orthology, IEA based on MTR (Hsa)
- Lcn2 (lipocalin 2): marker via orthology, IEA based on LCN2 (Hsa)
- Il1a (interleukin 1 alpha): implicated via orthology, IEA based on IL1A (Hsa)
- Tlr9 (toll-like receptor 9): implicated via orthology, IEA based on TLR9 (Hsa)
- Mmp14 (matrix metallopeptidase 14): marker, IEP PMID:9848780
- Ccr6 (C-C motif chemokine receptor 6): marker via orthology, IEA based on CCR6 (Hsa)
- Sele (selectin E): implicated via orthology, IEA based on SELE (Hsa)
- Tnf (tumor necrosis factor): marker via orthology, IEA based on TNF (Hsa)

Disease: IgA glomerulonephritis
A glomerulonephritis characterized by build up of IgA antibody in the glomerulus.
Identifier: DOID:2986
Synonyms: Berger's disease; Berger's IgA or IgG nephropathy; Berger disease; Bergers Disease; focal glomerulonephritis; Glomerulonephritides, IGA
Parent terms: is a glomerulonephritis; is a autoimmune disease
